# HuNS1

Organism: Homo sapiens
Source: Enrichr library DepMap CRISPR GeneDependency CellLines 2023
Set type: genes whose CRISPR knockout reduces the fitness of a cancer cell line
Resource: https://depmap.org/

Genes (619):
AARS2, ABHD11, ABHD17A, ACSL4, ADAT2, ADAT3, ADSS2, AFTPH, AGFG1, AK2, ALAD, ALG10B, ALG6, ALG8, AMBRA1, ANG, ANKFY1, AP1B1, AP1G1, AP1M1, AP5B1, API5, AQP7, ARF1, ARF6,
ARHGAP27, ARHGEF5, ARL8B, ARMC10, ARMC6, ASCL1, ASPM, ATIC, ATP13A1, ATP1B3, ATP5MC2, ATP5MGL, ATP5PF, ATP5PO, ATP6V0A1, ATXN7L3, AUP1, AXIN1, B3GNT4, BAHD1, BAP1, BATF, BCS1L, BORCS8, BRAP,
BRCA2, BRD7, BRIP1, BRK1, BTAF1, C18ORF21, C1D, C1QBP, C9orf78, CAB39, CACNB3, CAD, CAPZA1, CARM1, CARS2, CASC3, CASTOR2, CBLL1, CCDC106, CCDC22, CCDC74B, CCND2, CCNT1, CD2BP2, CDC42SE1,
CDCA3, CDIN1, CDK5RAP3, CDK6, CDS2, CENPB, CENPP, CEP152, CEPT1, CERT1, CHCHD3, CHKA, CHTF18, CHTF8, CIAO2A, CIT, CLPB, CMAS, CMC1, COA5, COA6, COA7, COASY, COMMD3, COMMD5,
COMMD6, COMMD7, COMMD8, COQ2, COQ5, CORO1A, COX11, COX5B, COX6C, COXFA4, CPNE7, CPOX, CPSF7, CRAMP1, CS, CSTB, CTBP1, CTC1, CTDNEP1, CTRB2, CUL2, CXCL2, CXXC1, CYB5B, CYC1,
CYS1, DARS2, DAXX, DCPS, DDX39A, DENND4A, DHODH, DHX40, DICER1, DLD, DLST, DMXL1, DNAJA1, DNAJB12, DNAJC2, DNAJC7, DOCK2, DOCK6, DOLPP1, DPH2, DPH6, DPM1, DPM3, DPY30, DRAP1,
DSCC1, EBF1, EDRF1, EED, EEFSEC, EFNA3, EIF4H, EIF5AL1, EIF5B, EIPR1, ELMO1, ELOF1, EMC1, EMC4, EMC6, EPC1, EPS15L1, ERCC4, ESCO2, EXOC2, EXOC6, EZH2, FAAP100, FAM161B, FAM50A,
FANCA, FANCC, FANCD2, FANCI, FANCL, FARS2, FBLIM1, FBXO11, FBXO7, FDFT1, FH, FIS1, FLVCR1, FLYWCH1, FOXK1, FOXO3, FRG2C, FZR1, GADD45GIP1, GALE, GART, GATB, GATC, GCLC, GCSH,
GET1, GET4, GFM1, GGTLC1, GJD3, GLRX3, GNE, GNG5, GOLGA8M, GOLGA8R, GPI, GPIHBP1, GPS2, GTF2I, GUCA2A, H1-2, H1-4, H2AC7, H2BC10, H2BC14, H3C11, HARS2, HAX1, HCRTR1, HEATR3,
HEATR5B, HEMK2, HIGD2A, HK2, HMX3, HNF1B, HNRNPA1, HSD17B10, HSPA14, HTT, HUS1, IBA57, ICMT, IDH3A, IFITM2, IFT122, IGFALS, IKBKG, IMMT, IMPDH2, IPO4, IPO5, IPPK, IREB2, IRF4,
ISCA1, ITSN2, JUNB, KDSR, KEAP1, KHDC1, KHSRP, KMT2A, KMT2D, KNTC1, KRTAP10-1, KRTAP10-11, KRTAP10-9, KRTAP5-1, KRTAP5-3, LARS2, LCE1B, LCE3A, LCE3D, LCMT1, LENG1, LENG8, LIAS, LIMD2, LIN54,
LINS1, LIPT1, LLPH, LRRC37A3, LRRC37B, LRWD1, LST1, LTB4R2, MACIR, MANF, MAP1LC3B, MARCHF9, MATR3, MBD2, MBLAC1, MBNL1, MBTPS2, MCMBP, MDH2, MDM2, MDM4, MED10, MED16, MED23, MED24,
MED7, MEF2C, MEN1, METTL1, METTL17, METTL23, MGAT1, MGAT2, MICOS10, MIOS, MIX23, MMGT1, MRE11, MRPL12, MRPL16, MRPL17, MRPL2, MRPL20, MRPL24, MRPL28, MRPL47, MRPL48, MRPL50, MRPL54, MRPL9,
MRPS15, MRPS17, MRPS18B, MRPS2, MRPS25, MRPS27, MRPS35, MRPS9, MT1G, MT1X, MT2A, MTA2, MTCH2, MTG1, MTHFD1, MTHFD2, MYB, MYBL2, MZT2B, NAA35, NAMPT, NANS, NASP, NCKAP1L, NCOR2,
NDUFA2, NFATC2IP, NIPBL, NISCH, NME2, NMNAT1, NONO, NPEPPS, NRAS, NSMCE4A, NSUN4, OR10A4, OR1E2, OR2C3, OR2M7, OR4D9, OR4K1, OR8A1, OXSR1, PACS2, PACSIN3, PAGR1, PALB2, PARL, PARS2,
PAX5, PAXIP1, PBX2, PCYT2, PDCD5, PDXK, PFAS, PGM3, PHC1, PI4KB, PICALM, PIGH, PIK3CD, POLE3, POLG, POLG2, POLQ, POLR2M, POT1, PPA2, PPCDC, PPCS, PPIH, PPM1D, PPM1G,
PPP1R21, PPP6C, PRCC, PRDM10, PRKRIP1, PRPF39, PRRC2C, PSMB11, PSMB8, PSMF1, PSMG1, PSTK, PTAR1, PTBP1, PTCD1, PTDSS1, PTH2, PTPN2, QRICH1, QRSL1, RAB10, RAB11A, RAB14, RAB21, RAB35,
RAB5C, RAB6A, RAB7A, RABIF, RAC2, RAD51B, RALGAPB, RANBP1, RARS2, RBM10, RBM18, RBM33, RBPJ, RBSN, RC3H1, RCC1L, REM1, RFK, RFWD3, RGP1, RGS3, RHOA, RIC8A, RMI2, RNASEH2A,
RNASEH2C, RND1, RNF149, RNF181, RNF26, RNF41, RPIA, RPP25L, RRAGA, RRP36, RSAD1, RSRC2, RTRAF, RUNX3, SCG5, SDHA, SDHAF2, SDHB, SELENOT, SEPHS2, SEPSECS, SETD2, SFTA2, SH3GL1, SHMT2,
SINHCAF, SLC16A5, SLC20A1, SLC25A1, SLC25A19, SLC25A26, SLC25A38, SLC2A1, SLC35A1, SLC35A2, SLC3A2, SLC4A7, SLC6A6, SLC7A1, SLC7A5, SLX4, SMPD1, SNRNP48, SNRPA, SPATA21, SPCS1, SPTSSA, SREBF2, SRM, SSBP1,
ST3GAL2, STAG2, STEAP3, STN1, STRIP1, STT3B, STX4, STXBP3, SUZ12, SYNCRIP, TACC3, TADA1, TADA3, TAF11, TAF13, TAF1D, TAF5L, TAF6L, TAFAZZIN, TBCK, TBL1XR1, TCF7, TDP2, TECR, TEN1,
THAP5, THRAP3, TIPRL, TMCO6, TMEM127, TMEM230, TMEM242, TMEM41B, TMEM92, TMSB10, TNNT2, TNPO1, TOR4A, TPK1, TPRKB, TRAF6, TRIM61, TRMT10C, TRNAU1AP, TSC22D2, TTC19, TTC7A, TTYH2, TUBE1, TUFM,
TUSC2, TWNK, TXNRD1, TYRO3, UAP1, UBE2G2, UBE2S, UBE2T, UBIAD1, UFC1, UFM1, UGP2, UMPS, UQCR10, UQCR11, UQCRB, UQCRQ, UROS, USE1, USHBP1, UTP14A, VAPA, VAT1, VMA21, VOPP1,
VPS16, VPS29, VPS36, VPS39, VPS45, VPS52, VPS8, VTI1B, WARS2, WAS, WASHC2C, WASHC3, WASHC4, WASHC5, WDR4, WDR48, WDR81, WDR88, WDR91, XRCC2, YEATS2, YJEFN3, YPEL1, YPEL3, YTHDF2,
ZBTB12, ZBTB45, ZBTB5, ZBTB7A, ZC3H10, ZC3H12A, ZFC3H1, ZNF143, ZNF17, ZNF217, ZNF24, ZNF273, ZNF317, ZNF468, ZNF511, ZNF587, ZNF622, ZNHIT1, ZWILCH
